# Heparan sulfate excretion in urine

Organism: Homo sapiens
Source: Human Phenotype Ontology gene annotations

An increased concentration of heparan sulfates in the urine.

Genes with this phenotype in their diseases (9):
- IDUA (alpha-L-iduronidase): Hurler syndrome (OMIM:607014, 1/1); Hurler-Scheie syndrome (OMIM:607015, 1/1)
- GNS (glucosamine (N-acetyl)-6-sulfatase): mucopolysaccharidosis type 3D (OMIM:252940, 4/4)
- NGLY1 (N-glycanase 1): congenital disorder of deglycosylation 1 (OMIM:615273, 1/1)
- GUSB (glucuronidase beta): mucopolysaccharidosis type 7 (OMIM:253220)
- SGSH (N-sulfoglucosamine sulfohydrolase): mucopolysaccharidosis type 3A (OMIM:252900)
- NAGLU (N-acetyl-alpha-glucosaminidase): mucopolysaccharidosis type 3B (OMIM:252920)
- VPS33A (VPS33A core subunit of CORVET and HOPS complexes): Mucopolysaccharidosis-like syndrome with congenital heart defects and hematopoietic disorders (ORPHA:505248, frequent)
- IDS (iduronate 2-sulfatase): mucopolysaccharidosis type 2 (OMIM:309900)
- HGSNAT (heparan-alpha-glucosaminide N-acetyltransferase): mucopolysaccharidosis type 3C (OMIM:252930)

Identifier: HP:0002159
Synonyms: Heparan sulphate excretion in urine
Parent terms: is a Mucopolysacchariduria
